mitochondrial envelope
Homo sapiens, Harmonizome dataset GO Cellular Component Annotations 2023

The double lipid bilayer enclosing the mitochondrion and separating its contents from the cell cytoplasm; includes the intermembrane space. (Gene Ontology, GO_0005740)

Link: http://amigo.geneontology.org/amigo/term/GO:0005740
Set type: cellular component
Association: gene-cellular component associations from curated gene annotations
Measurement: association by literature curation

Genes (147):
ABCB10, ABCB6, ABCB8, ABCD1, ACAD11, ACAD9, ACADM, ACADVL, ADAP2, AFG1L, AGK, AIFM1, AK2, ALPL, AQP8, ARL2, ARL2BP, ASPNAT, ATCAY, ATP5F1B, ATXN3, BLOC1S1, BNIP1, BNIP3, BOK,
C19orf12, CHCHD10, CHCHD2, CHCHD4, CHCHD5, CIDEA, CLPB, CMC4, COA4, COA6, COA7, COX17, COX19, CPOX, CYB5R3, CYCS, DIABLO, ETFDH, FBXL4, FKBP8, FLVCR2, FZD9, GATM, GNPAT, GPAM,
GPAT2, GPER1, GUCY2C, HADHB, HAX1, HCRT, HSD3B1, HSD3B2, HSP90B2P, HTRA2, IFI27, IFI27L2, IFI6, IKBKE, IRGM, KIF28P, LRRK2, LYRM7, MAOB, MAVS, MFF, MICU1, MICU2, MYOC, NDUFA1,
NDUFA13, NDUFA2, NDUFA6, NDUFA8, NDUFA9, NDUFAB1, NDUFAF4, NDUFB6, NDUFB7, NDUFS1, NDUFS3, NGRN, NLN, NME4, OGDH, OMA1, OPA1, OXA1L, PANK2, PINK1, PLA2G4C, PLEKHN1, PNPT1, PRELID1, PRELID2,
PRELID3A, PRELID3B, RCC1L, REXO2, RNF144B, SDHAF3, SDHB, SDHD, SIRT5, SLC22A3, SLC25A20, SLC25A27, SLC25A28, SLC25A33, SLC25A37, SLC25A4, SLC30A9, SLC39A9, SLC8B1, SLC9B2, SOD1, STMP1, STOML2, TAFAZZIN, THOP1,
TIMM10, TIMM10B, TIMM13, TIMM23, TIMM29, TIMM8A, TIMM8B, TIMM9, TMBIM6, TMEM14A, TMEM14B, TMEM14C, TMEM14DP, TMEM14EP, TMEM70, TOMM70, TRIAP1, UQCC2, VDAC1, VDAC2, VPS13A, VRK2
